Organism: Escherichia coli K-12
Source: Gene Ontology annotations
Aspect: molecular function
Evidence codes: EXP inferred from experiment; IDA direct assay; IEA electronic annotation; IMP mutant phenotype; IPI physical interaction; ISS sequence or structural similarity; NAS non-traceable author statement

Genes annotated directly (315):
- accC: enables, IDA PMID:22037404
- aceE: enables, IDA PMID:11955070
- adeD: enables, IDA PMID:11440125
- aes: enables, IDA PMID:23934774
- ahr: enables, IDA PMID:32455802
- alaA: enables, IDA PMID:20729367
- alaC: enables, IDA PMID:20729367
- alaS: enables, IDA PMID:21985608
- allC: enables, IDA PMID:17362992; IEA
- alr: enables, IPI with alr PMID:20971724; IEA
- apt: enables, IDA PMID:4328693
- argG (argininosuccinate synthetase): enables, IEA
- ariR: enables, IDA PMID:17765265
- aroD: enables, IDA PMID:2950851
- asnA: enables, IDA PMID:1369484
- asnB: enables, IPI with asnB PMID:10587437
- asnS: enables, IDA PMID:1425658
- aspC: enables, IDA PMID:352693; IEA
- astB: enables, IDA PMID:15703173
- atoS: enables, IDA PMID:18534200
- azoR: enables, IDA PMID:11583992
- barA: enables, IDA PMID:16237014
- bdcA: enables, IDA PMID:25244619
- bfr: enables, IDA PMID:1904771
- bidA: enables, IDA PMID:34597430; IEA
- bioA: enables, IDA PMID:1092681
- bioB: enables, IDA PMID:8142361
- bioD: enables, IDA PMID:4921568; IEA
- bioF: enables, IDA PMID:9813126
- birA: enables, IMP PMID:11124029
- cadC: enables, IDA PMID:25979249
- cas1: enables, IDA PMID:21219465
- cdd: enables, IDA PMID:4202859; IEA
- cfa: enables, IDA PMID:380648
- chbR: enables, IDA PMID:15066032
- cmoA: enables, IDA PMID:23695253
- coaA: enables, IDA PMID:7929447
- cobB: enables, IDA PMID:31418899
- cspC: enables, IDA PMID:9298646
- cspD (DNA replication inhibitor CspD): enables, IDA PMID:11260474
- cspE: enables, IDA PMID:17088256
- cysG: enables, IPI with cysG PMID:7945210
- cysK: enables, IDA PMID:6374031
- cysM: enables, IDA PMID:16546401; IDA PMID:8663055
- dacA: enables, IDA PMID:28900026; IEA
- dacC (D-alanyl-D-alanine carboxypeptidase DacC): enables, IDA PMID:28900026; IEA
- dadA (D-amino acid dehydrogenase): enables, IDA PMID:6133564
- dadX: enables, EXP PMID:12107154; IEA
- dapF: enables, IDA PMID:23426375
- dcuR: enables, IDA PMID:14996819
- dcyD: enables, IDA PMID:3908101
- ddlB: enables, IDA PMID:1993184
- deaD: enables, IDA PMID:29107486
- dgcZ (diguanylate cyclase DgcZ): enables, IDA PMID:23769666
- dhaK: enables, IDA PMID:12813127
- dhaM: enables, IDA PMID:11350937
- diaA: enables, IDA PMID:15326179
- dinJ: enables, IDA PMID:24898247
- dnaJ: enables, IDA PMID:3889001
- dnaN: enables, IDA PMID:3048397
- dosC: enables, IDA PMID:26527135
- dosP: enables, IDA PMID:19864414
- dsbC: enables, IDA PMID:10700276; IDA PMID:7536035
- dsbG: enables, IDA PMID:15184683
- dtd: enables, IDA PMID:10383414
- dxs: enables, IDA PMID:10648511
- eco: enables, IDA PMID:6411724
- eno: enables, IPI with eno PMID:11676541
- envZ: enables, IDA PMID:10426948; IDA PMID:19432797; IMP PMID:9409762
- epmA: enables, IDA PMID:20729861
- eutD: enables, IDA PMID:21046341
- exbD: enables, IDA PMID:19627500; IDA PMID:27654919
- fabA: enables, IDA PMID:4900506
- fabF: enables, IDA PMID:7002930
- fadD: enables, IDA PMID:7016858
- fadR: enables, IDA PMID:9388199
- fbaA: enables, IDA PMID:8436219
- fcl: enables, IDA PMID:9817848
- fdhD: enables, IDA PMID:25649206
- fdhE: enables, IDA PMID:18716757
- fis: enables, IMP PMID:11183780; IDA PMID:1619650; IMP PMID:1946369; IMP PMID:9362499
- fklB: enables, IDA PMID:8703024
- folD: enables, IDA PMID:10386884; IDA PMID:1748668
- ftsY (signal recognition particle receptor): enables, IDA PMID:30146170
- fucO: enables, IDA PMID:40956
- fumA: enables, IDA PMID:3282546; IEA
- fumB: enables, IDA PMID:23405168; IEA
- gabT: enables, IDA PMID:2254272
- gadX: enables, IDA PMID:12446650
- garD: enables, IDA PMID:31811683
- gatD: enables, IDA PMID:22979983
- glf: enables, IDA PMID:11573090
- glgP: enables, IDA PMID:3047129; IEA
- glnL: enables, IDA PMID:3536843
- gloA: enables, IDA PMID:9628737
- glpD (aerobic glycerol 3-phosphate dehydrogenase): enables, IDA PMID:18296637
- glpX: enables, IPI with glpX PMID:10986273
- glsB: enables, IDA PMID:18459799
- glyA: enables, IDA PMID:3891721
- gmd: enables, IDA PMID:10673432
- gmm: enables, IDA PMID:15274914; IDA PMID:16981689
- gnd: enables, IPI with gnd PMID:19686854; IDA PMID:35519
- gnsA: enables, IDA PMID:25839658
- gntK: enables, IDA PMID:8925917
- gpmA (2,3-bisphosphoglycerate-dependent phosphoglycerate mutase): enables, IDA PMID:10437801
- gpsA: enables, IDA PMID:355254
- grpE: enables, IDA PMID:8444859; IDA PMID:9103205; IEA
- grxD: enables, IDA PMID:21899261
- gstA: enables, IDA PMID:7798255
- hchA: enables, IDA PMID:12235139
- hdeA: enables, IDA PMID:10623550
- hemF: enables, IDA PMID:13129604; ISS; IEA
- hemL: enables, IDA PMID:2045363
- hemW: enables, IDA PMID:29282292
- higA: enables, IDA PMID:27601326; IDA PMID:31014676
- hinT: enables, IDA PMID:15703176
- hipB: enables, IDA PMID:8021189
- hisS (histidine--tRNA ligase): enables, IDA PMID:4591623
- hldE: enables, IDA PMID:16030223
- htpG: enables, IDA PMID:2647735
- hyi (hydroxypyruvate isomerase): enables, IDA PMID:10561547
- hypB: enables, IDA PMID:21544686
- ibpA: enables, IDA PMID:20433838
- idnO: enables, IDA PMID:10427017
- ispB: enables, IDA PMID:23519815
- ispU: enables, IDA PMID:9882662
- ivy: enables, IDA PMID:11278658
- kdpD: enables, IDA PMID:9858704
- kdpE: enables, IDA PMID:16322582
- kduI (5-dehydro-4-deoxy-D-glucuronate isomerase): enables, IDA PMID:32179131
- kefC: enables, IDA PMID:19523906
- kefF: enables, IDA PMID:21742892
- ldcA: enables, IDA PMID:29601819
- lipA: enables, IDA PMID:11106496
- lysA: enables, IDA PMID:26921318
- lysC: enables, IPI with lysC PMID:4360904
- lysS: enables, IDA PMID:11041850; IEA
- lysU (lysyl-tRNA synthetase): enables, IDA PMID:7735833; IEA
- lyxK: enables, IDA PMID:7961955
- macB: enables, IDA PMID:17214741; IDA PMID:28504659
- malP: enables, IDA PMID:367781; IDA PMID:9009262; IEA
- malY: enables, IDA PMID:15823094
- malZ (maltodextrin glucosidase): enables, IDA PMID:34826700
- manX (mannose-specific PTS enzyme IIAB component): enables, IDA PMID:2951378
- matP: enables, IDA PMID:22684059
- mazE: enables, IDA PMID:12718874; IDA PMID:12743116; IDA PMID:15735309
- mazF: enables, IDA PMID:12718874
- mdh: enables, IDA PMID:7028159
- menD: enables, IDA PMID:17760421
- metA: enables, IDA PMID:10572016
- metG: enables, IDA PMID:4605346
- mhpC: enables, IEA
- mnmE: enables, IDA PMID:19591841
- mnmG: enables, IDA PMID:17062623
- moaE: enables, IPI with moaE PMID:11135669
- mobB: enables, IDA PMID:9219527
- moeA (molybdopterin molybdotransferase): enables, IDA PMID:11428898; IDA PMID:11525167
- moeB: enables, IPI with moeB PMID:11463785
- mpaA: enables, IDA PMID:22970852
- mqsA: enables, IDA PMID:19690171
- msrC: enables, IDA PMID:17535911
- mtn: enables, IDA PMID:22239413
- murC: enables, IDA PMID:8634272
- nadE: enables, IDA PMID:3025172
- nanM: enables, IDA PMID:18063573
- nanR: enables, IDA PMID:12897000
- nanY: enables, IDA PMID:31697432
- narX: enables, IDA PMID:19217390
- nfsA: enables, IDA PMID:11034992
- nfsB: enables, IDA PMID:8947835
- nfuA: enables, IDA PMID:18339628; IDA PMID:22966982
- nhoA: enables, IDA PMID:10806332
- nlpI: enables, IDA PMID:15634341; IDA PMID:32009249
- nudC: enables, IDA PMID:7829480
- nudE: enables, IDA PMID:9452430
- nudF: enables, IDA PMID:11416161
- nudK: enables, IDA PMID:21638333
- osmC: enables, IDA PMID:14627744
- panC: enables, IDA PMID:11377204
- paoD: enables, IDA PMID:24498065
- patA: enables, IDA PMID:22949197
- pdeF: enables, IDA PMID:20522491
- pdeL: enables, IDA PMID:24451384
- pdxA: enables, IDA PMID:12896974
- pdxB: enables, IDA PMID:20831184
- pdxH: enables, IDA PMID:15858270
- pdxK: enables, IDA PMID:16740960
- pdxY: enables, IDA PMID:15547280
- pepD: enables, IDA PMID:3540199
- pepQ (Xaa-Pro dipeptidase): enables, IDA PMID:15313226
- pepT (peptidase T): enables, IDA PMID:356879
- pfkB: enables, IDA PMID:70226
- pgi: enables, IDA PMID:7004378
- pheA (fused chorismate mutase/prephenate dehydratase): enables, IDA PMID:4557843
- phnH (carbon-phosphorus lyase core complex subunit PhnH): enables, IDA PMID:17993513
- phnP: enables, IDA PMID:19366688
- phoU: enables, IDA PMID:24563032; ISS
- pldA (outer membrane phospholipase A): enables, IDA PMID:10353852; IDA PMID:10537112; IDA PMID:11371166; IDA PMID:9013551
- ppk: enables, IDA PMID:15947782
- ppnP: enables, IDA PMID:35094440
- ppsA: enables, IPI with ppsA PMID:16880
- pptA: enables, IDA PMID:12356301
- ppx: enables, IDA PMID:8380170
- proB: enables, IDA PMID:20970428
- proP: enables, IDA PMID:16042394; IDA PMID:29280215
- prpC: enables, IDA PMID:8508809
- psd: enables, IDA PMID:32402247
- purR: enables, IDA PMID:1400170
- putA: enables, IDA PMID:1618807
- pyrC: enables, IDA PMID:6142052
- pyrE: enables, IDA PMID:2419315
- qorA (putative quinone oxidoreductase 1): enables, IDA PMID:7602590
- rbn: enables, IPI with rbn PMID:12029081; IPI with rbn PMID:15764599
- rbsK: enables, IDA PMID:9385653
- rclA: enables, IDA PMID:31988242
- rdgB: enables, IDA PMID:17976651
- rep: enables, IDA PMID:1313807
- rhaM: enables, IDA PMID:15876375
- rhlB: enables, IPI with rhlB PMID:12181321
- ribA: enables, IDA PMID:8320220
- ribB: enables, IDA PMID:10103033
- rlmH: enables, NAS PMID:18755835; IDA PMID:20393125
- rlmI: enables, IDA PMID:18789337
- rnc: enables, IPI with rnc PMID:932008
- rng: enables, IPI with rng PMID:14622423
- rnlA: enables, IDA PMID:24112600
- rnt (ribonuclease T): enables, IPI with rnt PMID:3888994
- roxA (50S ribosomal protein L16-arginine 3-hydroxylase): enables, IDA PMID:24530688
- rpiA: enables, IDA PMID:1104357
- rplL: enables, IDA PMID:10747797
- rraB: enables, IDA PMID:24192366
- rsmE: enables, IDA PMID:17872509
- rsmH: enables, IDA PMID:22561317
- rsmI: enables, IDA PMID:27711192
- rusA: enables, IDA PMID:9169457
- rutD: enables, IDA PMID:22641504
- sad: enables, IDA PMID:7004491
- sbmA: enables, IDA PMID:24078610
- selD: enables, IDA PMID:22081394
- seqA: enables, IDA PMID:15767277
- serC: enables, IDA PMID:3518706
- slmA: enables, IDA PMID:21113127
- sodA: enables, IDA PMID:3517866
- speE: enables, IDA PMID:20051267
- speF: enables, IDA PMID:21957966
- spy: enables, IDA PMID:20799348; IDA PMID:21317898
- sspB: enables, IMP PMID:14536075
- ssuE: enables, IDA PMID:10480865
- sufA: enables, IDA PMID:19366265
- sufS: enables, IDA PMID:10329673
- tadA: enables, IDA PMID:16700551
- tar (methyl-accepting chemotaxis protein Tar): enables, IMP PMID:15916610; IDA PMID:18931127
- tatB: enables, IDA PMID:11591389
- tcdA: enables, IDA PMID:25897750
- tesB: enables, IDA PMID:10876240
- thiF: enables, IDA PMID:15896804
- thrS: enables, IDA PMID:330505
- thyA: enables, IDA PMID:42538
- tktA: enables, IDA PMID:7607225
- tmk: enables, IDA PMID:9696781
- torS: enables, IDA PMID:9135110
- trg: enables, IMP PMID:15916610
- trmD: enables, IDA PMID:6337136
- trmJ: enables, IDA PMID:16848900
- trmL: enables, IDA PMID:20855540
- trpB: enables, IDA PMID:4909082
- truA: enables, IDA PMID:10625422
- ttcA: enables, IDA PMID:24914049
- tyrA: enables, IDA PMID:6395895
- tyrB: enables, IDA PMID:352693; IEA
- tyrS: enables, IDA PMID:4626368; IEA
- uraA: enables, IDA PMID:28621327
- uspA: enables, IDA PMID:18514734
- uspC: enables, IDA PMID:18514734
- uspD: enables, IDA PMID:18514734
- uspG: enables, IDA PMID:16460009
- uvrD: enables, IDA PMID:12527299; IDA PMID:23695672
- wecB: enables, IDA PMID:11106477; IDA PMID:381306
- wecC: enables, IDA PMID:381306
- xylA (xylose isomerase): enables, IDA PMID:2405386
- xylB: enables, IDA PMID:17123542
- yajL: enables, IDA PMID:22157000
- ybdK: enables, IDA PMID:15211520
- ybdL: enables, IDA PMID:15280032
- ybiB: enables, IDA PMID:26063803
- ychF: enables, IDA PMID:26160547
- yciF: enables, IDA PMID:17001035
- yddE: enables, IDA PMID:15103639
- ydgA: enables, IDA PMID:16079137
- ydhR: enables, IDA PMID:16260765
- ydiB: enables, IDA PMID:12637497
- ydiE (PF10636 family protein YdiE): enables, IDA PMID:26144239
- ydjA: enables, IDA PMID:18241886
- ydjH: enables, IDA PMID:31314509
- yefM: enables, IDA PMID:17170003
- yfcG: enables, IDA PMID:19537707
- yfdE: enables, IDA PMID:23935849
- yfhM: enables, IDA PMID:26100869
- yfiH: enables, IDA PMID:16740638
- ygeX: enables, IDA PMID:12596860
- yghU: enables, IDA PMID:21222452
- ygiN: enables, IDA PMID:15613473
- ygjH: enables, IDA PMID:11101501
- yhaV: enables, IDA PMID:17706670
- yhdE: enables, IDA PMID:25658941
- yhdH: enables, IDA PMID:15388933
- yiiM: enables, IDA PMID:29459651
- yjfP: enables, IDA PMID:26820469
- yjjX: enables, IDA PMID:16216582
- yjtD: enables, IDA PMID:16848900
- yoeB (ribosome-dependent mRNA interferase toxin YoeB): enables, IDA PMID:31501867
- ypdF: enables, IDA PMID:30536999
- yqjG: enables, IDA PMID:22955277
- zapD (cell division factor ZapD): enables, IDA PMID:22505682; IDA PMID:25664795
- zipA: enables, IDA PMID:22304478

GO term: protein homodimerization activity
Binding to an identical protein to form a homodimer.
Identifier: GO:0042803
Parent terms: is a identical protein binding; is a protein dimerization activity
